Organism: Homo sapiens
Source: ChEA3 tissue library, cervix
Content: genes co-expressed with the factor in samples of this tissue

Co-expressed genes (300):
MRPS17P1, SAG, SLC11A1, CYP20A1, CALCOCO2, ARHGEF26, VSNL1, DRAXIN, PTAFR, FBXO48, MR1, ZNF100, PEAK3, FLT3LG, ZNF506, CYB5A, LRRC57, LYPD5, SLC3A1, ZNF844, RBPJ, ATG10, FGD4, THAP6, DISP2,
TSPAN10, RASGRP3, OSBPL6, AC111200.2, RAB21, RPLP0P2, SNX22, KCNJ3, SLC60A1, SIGLEC10, CD47, ZNF382, AARD, NT5DC3, KCNJ15, YWHAQP5, ZBTB8B, GNG4, EFCAB11, NPFFR1, RP11-15G8.1, RP11-270M14.1, ZNF583, ZNF527, ZNF793,
WDR31, TRMT9B, SDC3, GPR85, ST8SIA4, ZNF268, PCDHB11, AC010287.1, LIN28A, RP11-113I24.1, C3orf62, ZNF660, TNFRSF9, CPPED1, PGM5P2, KRABD5, PDE6B, SPINK9, DNMT3A, RP11-473P24.2, ZNF843, GPR82, MANSC1, SLC17A8, TIPE3,
SPATA17, FRMPD1, UBXN2A, SENP2, FPR2, MARVELD3, CD226, DAPK2, TBCCD1, TMEM266, WDR17, MAN1C1, CSF2RA, BNIP3P37, GPALPP1, ZFP14, TBXAS1, ZNF490, DPH6, RIPOR2, MGC2752, RP11-791G16.2, BTBD9, UQCRHL, ZNF397,
APOBEC3D, PCYT1B, CYTH4, CDKAL1, HRG, PLIN5, LAIR1, ZNF850, LRRC74B, AICDA, MS4A2, LRRC36, GABBR2, ZNF90, ZNF567, PDGFA, ZNF665, FTLP2, RPS6KA6, STAP2, GVINP1, NMNAT1, ZNF713, ST18, SYT14,
PHAX, SPN, EYA1, TRAPPC2B, SERF1A, KIAA1210, BCDIN3D, RP11-38O23.4, TMEM68, SEC14L6, GTF2IRD2, PDCD6IPP2, PLA2G7, CD33, ZNF626, ENTPD1, ZNF747, AGBL2, RPS3AP49, DOCK8, HS3ST3B1, ZNF347, AP006285.1, AP006285.2, C3orf70,
TSLIG1, CRX, IRAK4, DACT3, CCDC27, MARVELD2, CD209, CCR4, SLC16A10, ZEB2, SH2D3A, CHST5, RP11-203F10.6, GPR157, PPM1K, MAP3K7CL, PTPRE, RSKR, FPR3, GPRIN3, LIMS1, SENP7, CICP27, RP1-296G17.3, PRKCB,
ABCB5, SLC7A7, GAPDHP72, DPPA4, USP8, PXMP4, RP11-217O12.1, SLC24A4, LRRC69, EVI2A, LEP, PKNOX1, RP11-612J15.3, CLEC4E, SLC52A1, JAML, CTC-539A10.7, RP11-566K19.12, TMBIM4, GK, CLEC4A, HNRNPA1P54, TNFSF13B, ATCAY, CSMD1,
ZDHHC8BP, CTD-2245F17.3, PCDHGA10, NDUFV3, DCUN1D3, RPL21P135, CCDC69, TCN2, SFTPB, AP005901.1, FAM74A4, DAND5, HCAR1, FAM193A, PCDH9, PSPN, SCYL3, DDX50P1, TLR2, CABYR, C3AR1, RPS20P22, MCF2L2, TRIM38, RP11-44M6.3,
CORIN, QTMAN, PLXDC1, COXFA4L3, NMI, IL5RA, PLEKHA3, ARID3A, HEPACAM, LRRC37A7P, ZC3H12D, DMC1, CTB-159G17.3, CCNB3P1, ZNF419, USHBP1, TRIM22, SAMD3, FPR1, LILRB2, RP11-313J2.1, IGHVII-30-43, SYT5, NCF2, RIMS2,
HYLS1, CNKSR2, PTPRC, ARID4A, KIN, LETM2, HCK, TMEM106A, CYP4F8, MORN3, RP11-347C12.3, RPL29P25, ITGAX, CFAP251, ZNF321P, RBM7, GRM3, CRB1, MYO1F, GTF2H5, CCDC170, ALDH6A1, SERPINA1, STX12, IGSF6,
ZNF667, AS3MT, STX3, ARHGAP15, CALCRL, ZNF329, LMNTD1, ZNF737, MRLN, RCSD1, PAK3, ITIH5, ASAH1, ZNF414, IL12RB1, RPS27L, TMEM130, TRIM73, AC012454.4, ATG3, N4BP2L1, LCP1, ANKRD12, CPQ, RSRC1

Transcription factor: ZNF568 (zinc finger protein 568)
